Organism: Escherichia coli K-12
Source: Gene Ontology annotations
Aspect: biological process
Evidence codes: IEA electronic annotation

Genes annotated directly (1):
- arnT (lipid IVA 4-amino-4-deoxy-L-arabinosyltransferase): involved in, IEA

GO term: protein O-linked glycosylation
A glycoprotein biosynthetic process starting with the covalent linkage of carbohydrate or carbohydrate derivative unit via a glycosidic bond to the oxygen atom of a serine, threonine, hydroxylysine, hydroxyproline or tyrosine side chain in a protein, which can be further elongated with the sequential addition of sugar units resulting in the formation of a protein O-linked glycan.
Identifier: GO:0006493
Synonyms: protein amino acid O-linked glycosylation
Parent terms: is a glycoprotein biosynthetic process
